1-acylglycerol-3-phosphate O-acyltransferase activity
Macaca mulatta, Gene Ontology annotations

Catalysis of the reaction: acyl-CoA + 1-acyl-sn-glycerol-3-phosphate = CoA + 1,2-diacyl-sn-glycerol-3-phosphate.

Identifier: GO:0003841
Synonyms: 1-acyl-sn-glycerol-3-phosphate acyltransferase activity; lysophosphatidate acyltransferase activity
Parent terms: is a acylglycerol O-acyltransferase activity; is a lysophosphatidic acid acyltransferase activity
Aspect: molecular function
Evidence codes: IBA biological aspect of ancestor; IEA electronic annotation

Genes annotated directly (4):
- AGPAT1 (1-acylglycerol-3-phosphate O-acyltransferase 1): enables, IEA; IBA
- AGPAT3 (1-acylglycerol-3-phosphate O-acyltransferase 3): enables, IBA; IEA
- AGPAT2 (1-acylglycerol-3-phosphate O-acyltransferase 2): enables, IEA; IBA
- AGPAT4 (1-acylglycerol-3-phosphate O-acyltransferase 4): enables, IEA; IBA

Genes annotated directly: enables, IEA (7):
LPCAT1 LPCAT2 ABHD5 AGPAT5 LCLAT1 PNPLA3 GPAT3
